# sodium:dicarboxylate symporter activity

Organism: Rattus norvegicus
Source: Gene Ontology annotations
Aspect: molecular function
Evidence codes: IBA biological aspect of ancestor; IDA direct assay; IEA electronic annotation; ISO sequence orthology

Enables the transfer of a solute or solutes from one side of a membrane to the other according to the reaction: dicarboxylate(out) + Na+(out) = dicarboxylate(in) + Na+(in).

Genes annotated directly (3):
- Slc13a2 (solute carrier family 13 member 2): enables, IDA PMID:9694847; IBA; IEA; ISO
- Slc13a3 (solute carrier family 13 member 3): enables, IDA PMID:12177002; IBA; ISO
- Slc13a5 (solute carrier family 13 member 5): enables, IDA PMID:12177002; IBA

Further genes annotated to more specific terms (5):
- Slc1a1 (solute carrier family 1 member 1)
- Slc1a2 (solute carrier family 1 member 2)
- Slc1a3 (solute carrier family 1 member 3)
- Slc1a6 (solute carrier family 1 member 6)
- Slc1a7 (solute carrier family 1 member 7)

Identifier: GO:0017153
Parent terms: is a dicarboxylic acid transmembrane transporter activity; is a organic acid:sodium symporter activity
Child terms with annotated genes: high-affinity sodium:dicarboxylate symporter activity (1); glutamate:sodium symporter activity (5)
